# TG(22:4(7Z,10Z,13Z,16Z)/14:1(9Z)/22:6(4Z,7Z,10Z,13Z,16Z,19Z))

Organism: Homo sapiens
Source: Harmonizome dataset HMDB Metabolites of Enzymes
Set type: metabolite
Association: protein-metabolite associations by manual literature curation
Measurement: association by literature curation

Genes (34):
APOC3, MGLL, PLB1, CES1, CEL, P4HB, DGAT2, CPT1B, CPT1A, LIPG, LIPE, DGAT1, CPT2, APOA5, MOGAT3, MOGAT2, PNPLA3, SLC27A1, APOE, APOB, PNPLA4, APOA1, PNLIPRP1, CD36, CETP,
LPL, APOA4, PNLIPRP2, LIPC, MTTP, LIPF, PNLIP, LIPA, MOGAT1

Link: http://www.hmdb.ca/metabolites/HMDB54710
